# EGR3 (early growth response 3) (part 3 of 4)

Organism: Homo sapiens
Source: TFLink, small- and large-scale evidence

Targets, continued:
PGF, SAMM50, CLSTN1, PARP16, PRPF31, NODAL, EXOSC3, CCNE1, THAP10, RNF32, CAV1, ANKRD34A, PDLIM3, TMEM33, DDX60L, FNBP1, PANX2, MTPAP, COL7A1, DLG1, NUMA1, TEX261, PAEP, TM6SF2, CYP26A1,
GPR183, NR4A1, C11orf21, MRPL58, PRR5, SGCB, NBR1, GOLGA2, CYP27C1, C5orf24, NDUFA9, ORC1, ZNF451, COL21A1, MYO18A, EGR3, APAF1, PAQR9, PSMC3, LONRF1, ATG4A, PPP1R14A, PHRF1, ANKRD7, TANK,
SLC19A2, RNF24, NPPB, COX7A2L, CNOT12, SURF4, FECH, USHBP1, LIMA1, CIAO2B, ECI1, BCL10, PRKD1, POLA1, MMEL1, CDK8, EDEM3, LIPT1, SLC12A4, EEF1AKMT2, AFF4, KRT16, ZNF687, CKAP2L, TSPAN13,
FKBP9, MAN1C1, POC1B, SPC25, ZNF223, FUOM, STUM, TCHH, SEPTIN3, FBXO28, PGCKA1, MYCBP, SPTY2D1, BCDIN3D, DCT, CCDC163, SET, ABAT, DUS4L, TXNL4A, CELF4, BRF2, SACK1B, NUDT18, PRKAG2,
MRPL14, STK32B, ABCC12, IZUMO1, PLAGL1, CIZ1, LARP4, LRRC8D, RPS16, MST1, RAB3IP, CCNG2, ITGAD, BMAL2, IFT74, POFUT1, SLC50A1, NXPH2, ITK, GLI1, PIGC, ATP5MC2, PTGES3L, TECPR1, SMC5,
ATF7, LRRN4CL, DMBX1, RBM43, LZTS1, TAFAZZIN, EBPL, PBDC1, TENM3, GLI2, SCAMP3, PIAS1, IGSF9B, PSPC1, CD247, NFRKB, CAT, SLC51A, CYBRD1, NADSYN1, RAB35, THBS4, CRYM, KCNIP2, RTN4IP1,
KANSL1, SV2C, ZNF365, ECHDC3, SFRP5, TBCE, ZNF559, CA11, OTUB1, C1QL2, BRD10, DHRS1, CRIPT, DHX29, MRPS2, SNX4, PNPLA1, NNMT, ATG5, PNRC1, CNPY1, CDC14A, HMOX1, SNORC, WSB2,
MINDY2, HAX1, SLC9A7, IQCE, LYSMD1, DOLK, TRMT10A, UBXN8, MYOF, STRC, CBFA2T2, KBTBD11, SERTAD1, MACROH2A1, KCTD2, AIMP1, SYCN, CPEB3, GALT, DBNDD2, MAOB, RFFL, CLPP, GK5, APCDD1,
TBC1D24, PRKAB2, EPHA10, RNF122, TIMM9, SRSF6, NDUFV3, BEX2, ADGRF3, NOSIP, CD151, ALOX5, YWHAZ, RIPOR3, CMAS, HHATL, ODAD3, EMD, CAND1, PGM5, NAB1, GPATCH1, CACNG1, ADAMTS7, BCAR3,
HEATR1, MTCP1, RAB37, PRDM12, TMEM242, SMIM8, YWHAB, VIPR1, TRAPPC9, AKR1D1, TGOLN2, NDUFAF5, RPS4X, ANGEL1, IP6K1, KDM2B, UPRT, HLA-DQA1, TMEM191C, ADAMTSL3, ABHD17C, ELAVL1, DCUN1D3, PGPEP1, SMARCC2,
DENND4A, POLRMT, CYP2J2, ACTRT2, LTB4R2, RIPOR2, TUBG1, SPACA6, HLA-DRB5, RNF169, CENPN, NAV1, SCRN3, TBC1D26, DRC7, MED11, MIS12, ZNF264, NXPH1, HMGCR, OCIAD2, ADCK5, SLC16A10, LIMK1, FERMT3,
ACVR1C, APBA2, EPN1, CCNB1IP1, ADA2, RLIG1, MBIP, RUSC1, CIMIP4, TMEM59L, AUH, TRPM5, SMKR1, CC2D1A, MRPL28, AFAP1L2, ANLN, NAA35, PRLR, RPN1, ARL6IP5, TMEM70, ARMC10, THUMPD1, DDN,
ABHD6, LRP12, ABTB1, KLHDC7A, DPAGT1, TMEM161A, MCOLN3, FSD1, AKAP13, DENND5A, TMEM67, MECP2, TLE1, AMMECR1, SIGIRR, FIZ1, RPL15, GNL1, TMEM82, ZNF81, BIRC6, TRIM46, COMMD10, SNX3, GALNT3,
CDKL2, KCNC3, SLC39A2, KAT6A, CCDC112, SYS1, CCDC28B, RABEP2, TFB1M, BAZ2A, IQSEC1, MFRP, FASTKD5, CASP7, SNED1, MTF2, STYXL2, RACGAP1, SSTR3, NOTCH4, AK4, ATG16L1, TUBB3, LAMP1, FCRLB,
LCN6, SKP1, SRD5A2, SMC3, TWIST2, TXNIP, CXXC5, DAPK2, RIMKLB, SIRPA, RBM19, ABHD15, C6orf120, FAM241B, SEPTIN9, SFXN5, MARVELD1, KLHL3, ITGB7, ENTPD8, RALYL, CES2, CEP164, FOXQ1, CSTPP1,
RBM48, TEX29, SLC26A11, GATB, RER1, EPC1, AREL1, FUS, TUBA1A, MRM1, RMND5B, TULP3, PFAS, DDIT4, ANK2, ZNF620, PLCXD1, ATRAID, CASC3, EEF2K, MTF1, S100A6, IFT70A, GAA, GALNT1,
FOXO4, DCAF15, C22orf46P, IL10RB, TECR, CHAMP1, NSD3, CATSPERQ, GSS, VPS11, COIL, LDLR, BRD3, VCPIP1, FHIT, UTP4, PCNX3, PLXNB3, CXCL1, MTX1, APH1A, OGFOD3, IDH3G, HIP1R, E2F7,
ABLIM3, ADHFE1, PRMT2, CHMP6, GPRIN2, RNF4, RBM26, ARHGAP39, SLC39A11, IDH3A, TXN, RPA1, NIFK, NELL1, C3orf38, SLC35A2, AGL, SACK1C, EML5, FAM181A, CFAP77, HSF2, ACP1, ULBP1, SLC36A1,
AP2B1, DRC10, TRIQK, CHGA, COQ9, ITGAE, URB2, ARL2BP, UBE2N, SNX5, APOOL, SLC32A1, C9orf85, RELB, GADD45G, IRF2BPL, ACTR2, HTRA1, THOC1, ELAC1, TTLL13, ABCB1, NPW, ARL1, NDUFAF4,
TLE6, IQGAP2, TMEM138, DNMBP, NBPF1, SIGLEC9, SMPD4, RADIL, MACF1, PSMC4, PDGFRB, SHCBP1, ADAMTSL1, UFC1, ZC3H11A, CTU2, FTL, COQ4, NAPEPLD, RASSF7, ATG9B, ZNF750, HPGD, ZNF468, UBE2D2,
PRELID3B, ABL1, DPP4, GPD1, TWNK, BLTP3B, DENND2B, ORAI1, CCDC8, TSPAN17, ANKRD23, ANKRD13C, ZBED11, KRABD4, RPL10A, CYP2F1, CAPN1, RAB11FIP5, FOXB1, CALM1, CYP4V2, SLC40A1, GRHL1, STAG1, MTCL3,
SLC25A21, UQCRC2, MFSD12, DDX10, CENPA, ZNF112, MME, GPR35, CARS2, CHI3L1, ZC3H15, KRTAP10-3, ZNF205, MRO, CHKA, SLC39A6, ANKRD65, NOB1, SERTAD2, PYGB, PDE12, P3H1, EMC4, FKBP1B, LAMB4,
STAG3, CEP83, RIMS4, DNAAF3, WNT3A, GTF3C4, RNASE1, ZNF774, WIZ, DNAI1, LTBR, GSDMA, TAF12, SLC8A3, MIMS2, IVD, FRYL, PARD6B, FLNB, CERS2, PLS3, TMPRSS9, KLK10, UNC93B1, IGF2R,
BRWD3, ACACA, MDGA1, PDLIM7, ZNF710, SNTG2, TMEM147, C1orf210, RAD54L, LIME1, SH3BP5L, GIN1, VDAC1, IVNS1ABP, SLC38A2, MKRN1, RDH8, PDPK1, TMEM131L, RUVBL1, PLAGL2, KCTD9, MCM6, TNPO3, PSMA5,
KMT2D, KIAA1217, TIGD1, CREB3L2, CCNI2, SLC27A4, TMEM171, PTPN5, MOSPD1, SEPTIN11, CDK4, LTBP3, GOLGA3, PSMD12, GPC1, SNX33, TMEM192, SLC3A2, NMRK1, CISD2, NOG, CNOT3, FNDC3A, C2orf42, ARMC7,
PIAS3, CMC4, MIR1915HG, MSANTD4, CSPP1, SLC1A1, BORCS8, AMD1, SYT9, HAMP, AK3, LRRFIP2, DNAJA1, MRM2, PRKAA1, CLEC16A, TDRD12, CDC42EP5, CFAP90, PRPH, CWC22, EXOSC8, LRGUK, SSBP2, PATJ,
SLC13A2, SLC60A1, CIP2A, AVP, TRDJ2, SGPL1, CCDC140, DPPA3, FOXE3, B4GALT5, SEPTIN5, UBE3D, FNDC4, CDH23, SLC5A2, CPEB4, TESK1, OBSCN, DNAJC2, TNFAIP2, TTC9C, PRCD, ZMAT5, TCTN1, STRIP1,
HOXA13, LIG4, PIMREG, OTULINL, ST6GALNAC5, ARRDC4, ATG3, LGALS8, PPM1B, HSP90AB1, EVI5L, SLC46A3, CHCHD3, HOXD13, RHEB, BIK, LIPT2, ACP7, SQLE, SELENOT, CRADD, ACSM1, SAXO6, MTRES1, IBA57,
LSM1, CHD2, RASA1, STUB1, P3H3, SIRT6, KCTD8, YARS2, SCN4B, ABITRAM, CFAP161, CA5A, SLN, SIVA1, SCARA3, TRNP1, MAFK, ANKS1B, MTA2, ZNF248, NAPSA, UNC50, ACAD11, CCDC25, RCCD1,
VPS33A, ASTL, CX3CL1, ARRDC3, AP1M1, LTA4H, ERVK3-1, EMG1, ANPEP, COX14, SNAPIN, RAB44, ORAI2, CARINH, RUBCN, BEST1, DOK7, SIRT5, GUCY1A2, PASK, MEGF6, RIMS3, EIF2S1, SPNS2, PAXIP1,
BLOC1S5-TXNDC5, THG1L, MAP7D2, PAFAH2, PDLIM4, SNX29, HMBS, SPAST, MSLNL, CHRNA9, JCAD, FBXO24, ACSF3, MLYCD, MYO15B, TRABD2B, GLS, AP1S1, MAD2L1BP, ZDHHC4, EPHB4, BCL3, PRRT1, IRF2BP1, SYNDIG1L,
SEC31A, NRG2, SNAPC1, VIPAS39, VPS13A, VCL, RHOQ, BAG5, TPI1, ABHD12, TOR2A, UBE3B, ATG4B, ZNF829, ATAD2B, MZT2B, DPYSL2, RPL7L1, OR1N2, ACLY, NOVA1, BIVM, INTS15, STRADB, CATSPERE,
SARDH, THAP12, SZT2, SLC39A1, SEC11C, DDIT3, UBXN4, DUSP15, TMEFF1, FOXL1, HLF, MIR9-1HG, ZNF354B, ACBD3, FGD6, MBD6, FYRD1, COQ6, RIMOC1, RBBP8NL, PCGF3, HTRA3, ANKRD33, PLA2G15, TMEM256,
ETFBKMT, SRA1, TRAIP, ALG5, VWA8, PPP4R3A, SELENOF, TRAV39, S100PBP, MFHAS1, SNAPC5, CHLSN, SYNGR3, AURKAIP1, PTPA, IFI6, PKIG, DNASE1L2, TNNC1, SRSF9, PCTP, COPZ1, IFT56, PNP, SPACA5,
GPRC5A, MYLK2, DCTPP1, CEP95, NRXN3, F3, SOWAHD, RNF182, EXTL3, CREBRF, AMIGO1, NPHS2, SYNJ2, RBM25, KATNAL1, RARA, PRRG2, TOR1AIP1, WDFY1, MTA1, HBM, NXT1, UBE4A, SNRPD3, CABIN1,
EEF1AKMT4, N4BP1, GSAP, SRL, FBXW8, ELOA, NFATC3, FAM114A1, PSG4, KIAA2012, NEMP1, GPR146, TFAP2A, TMEM135, CYB5R2, KCNK9, KRABD2, KLF8, CASKIN1, CEP170B, PRR36, KMT5B, CEP250, IL18R1, ELOVL6,
LRAT, ZNF445, EPHX1, ZCCHC12, FBN1, SIRT4, PTPRB, ATF4, SPIN4, MIDN, LOC645967, SNTB2, TMCC1, KCNA1, AGAP3, CA7, SIRAL2, NDUFB4, BTBD2, ELP5, CALB1, SPG21, PKP3, SRI, ABLIM1,
FERMT2, MAD2L1, SRPK3, SELL, MYO1B, CIAO3, SLC6A11, PPP1R12B, ASCL2, SMARCE1, ELF1, UBE4B, SYNRG, ADGRL1, HMG20B, IQGAP3, HIVEP3, LARGE2, TXNDC9, ZUP1, ITPKB, EMC3, IFITM5, DCUN1D4, MYT1,
UPF3B, PLSCR3, SH2D3C, KCTD5, U2AF1L4, GPR25, ATXN7L2, TRIM41, C1orf54, ZNF200, RPLP0, LHX9, ULK2, DYNC1I1, SETD7, LGI1, USH1C, MEIG1, BRD4, RXFP4, ERBB2, ZNF443, SLC4A7, GGCX, HECW2,
MTMR7, TMBIM4, NR5A2, IPO9, PEBP4, RNF215, USP35, STXBP5L, MMP2, RAB38, ZBTB47, RPUSD4, PPARA, VAT1, NAPB, RRAS2, PPP3CC, URGCP-MRPS24, CHD8, TAF3, CASP6, GGA2, CFAP99, MYCBP2, SFSWAP,
RBM47, ACOT7, CCZ1, AKAIN1, EML3, UBXN6, REEP5, DHRS11, SLCO3A1, F2R, SMAP2, RPP30, OSBPL9, GFPT2, PTPRO, PIGN, RBFOX1, STAR, PPIA, TUBD1, MINDY1, FYN, SLC71A1, ANK3, SPATA22,
TSNAXIP1, TTC34, SUGT1, HAUS5, NUTF2, PGBD5, MSRB3, FIP1L1, NEK1, CUTC, GOLGB1, PLEKHA3, ATP11A, LCN15, WRAP53, LYPLAL1, RPS6KA1, IER5L, DDX50, PJA1, CD2BP2, KIF20A, ARRB2, TFE3, PSG3,
ATG16L2, SEC31B, IL18BP, PPID, TLX3, ATP2C1, PPFIA1, PALLD, ZNF511-PRAP1, CAPN5, STRBP, C9orf152, KCNQ3, GFOD2, EMC2, CCDC85A, MAN2B1, PCDHGC5, ERMP1, IFNGR1, EEF2, NME2, TAS2R14, NDEL1, JUNB,
SALL2, RIPK4, PRTN3, SMCR8, SRP72, ADAMTS3, INTS12, NPM3, RSU1, CNTNAP3B, MAP3K2, RNF13, CDC45, PUS10, SLC2A13, LRRC8B, PTCD1, NRDC, DPH3, STAT2, BICRAL, REEP6, NAXD, C14orf93, NFAT5,
GRIK5, HOMER1, TMCC3, PJVK, BPHL, KLF6, APEH, MRPS16, MTARC2, POLK, USP11, ISG20, ZNF706, KCNB1, ATP23, TSSC4, DGKG, AGAP2, AMFR, MPHOSPH6, LARP4B, ODF2L, ASPHD1, CECR2, BZW2,
NOP9, PPTC7, HEMK2, RPL14, ABHD3, CNGA4, RPS6KB2, TWIST1, CNIH3, NOL8, NPFF, IFT80, LRRC71, MRPS12, ARID4A, SPSB4, TMTC1, MB, RASAL2, FOXN2, PITX2, SPTLC1, CDPF1, ESPL1, RGN,
ASIC4, PON1, ATP13A3, PTPN18, CARTPT, ACTMAP, SMARCA4, MCOLN1, MOSPD3, SCAP, CILP, DHPS, REL, CDK13, FAR2, NR2C2, P2RX6, FOXG1, TTC21A, LINS1, GRAMD1C, NQO1, KLHL18, SLC71A2, CPT2,
KIAA0753, BBOX1, TUBA1B, LSM11, KCNH6, ERMAP, TEKT2, KNCN, DAAM1, EPHB2, CDK17, NFKB2, LAT2, PPIL3, HAUS7, DSE, PRSS36, RFXAP, RHOU, CTSL, AUTS2, SAV1, TMEM39A, MED8, PIGQ,
SPOUT1, NKX2-2, FBXL3, TRAPPC4, ADRA1D, ARHGEF4, AP2M1, DNAJC24, AARS2, MED19, NPM1, CSTF3, ELMO2, MESP2, PIGO, CNIH4, ROBO2, ASPH, NCKAP5L, BRPF3, MYLIP, FERRY3, DLX1, ILRUN, GMDS,
CPZ, PTGFRN, MORC4, TENM2, ZNF699, ZNF875, MINDY3, DESI2, DACT3, CISD3, CTPS1, MYBL1, PLCD3, LRRIQ3, KEL, MTX2, PGM3, LACTB2, CUTA, CTNNA1, SFRP4, PNRC2, ZNF75D, MUC12, TRAF2,
STOML2, CLCN2, ING1, AADAT, SCAMP1, EPHA4, WRNIP1, MROH6, CSGALNACT1, BOLA1, ALCAM, FRMD1, OGFOD2, GRIP2, PTGER1, KLHL11, ZFP36L2, LYSMD4, UFM1, P4HA3, GLRX3, MAPK1, RAPGEF5, CCNT2, EIF5B,
CELF6, CXCR3, ARG2, STAMBPL1, CPAP, ICAM4, KCNV1, ZAP70, ZDHHC9, ADRA2A, PALS2, POT1, KSR1, PPP1R8, ZNF182, ZNF391, ECI2, TMEM222, RASGRP2, WWP1, GCC2, CLTA, ZFAND6, CHN2, SYNM,
PIWIL4, CREG1, EPHA6, POLA2, PRMT5, GMIP, SSUH2, SENP5, CBR1, SCML1, EXOC3L2, MYO1A, TEPSIN, SETD1B, CLMP, YBX3, PRRC2A, FOSB, ZNF527, ANTXR1, HOXC12, P4HA1, ZNF225, CHP2, CLPTM1,
TGFBRAP1, PKN1, NAA80, IPO7, ABCF3, KCNH1, SETDB2, DEPTOR, SLC12A8, MAP4K3, GRK5, HSPA2, HES6, SFT2D1, NEGR1, BRAF, MAB21L3, MAP4K5, TVP23C, MPG, DLX6, S100A1, HOXA6, SATB1, TMUB2,
SP1, EOGT, RYR1, ANO1, BTNL9, SLC17A9, FBXL13, DAGLA, FAM217B, TRIM21, LSM8, GOLGA5, MOCS1, SCIN, CCDC30, MPDZ, EPHB1, IRF5, TSC22D4, CLDN23, NFIL3, ALDOA, SNX11, RGMB, ADAMTS13,
SCAF8, SCN9A, LTV1, MOB3B, CYS1, KIAA0232, ARMCX3, MAGEF1, GREB1, BANF1, FBXL4, DNAJB9, TMEM181, DPY30, DNAJC14, FAS, DDRGK1, NOL3, UBTF, BEND4, KAT6B, DCAF12, FRAS1, CACNG8, TMEM250,
SLC71A3P, DTWD1, PALS1, PELI2, TXNDC2, JUP, GABRR1, PEAR1, EHMT1, PIGK, ANKRD44, MAN2C1, APMAP, FH, STN1, ZNF322, ZNF33A, TENM4, MIDEAS, MAN2A2, SLC6A17, MTARC1, STX8, SMIM26, CREB3,
CHST9, ZNF134, LYPD6, NBEA, CENPW, TGDS, TAF4B, BORCS5, NDUFA6, TPM2, ASIC1, FZD4, ZGRF1, FBXO44, LAPTM4A, ZBTB21, USB1, NPTX1, CFAP57, CD276, DUSP14, MRPS11, PCDHGC3, TUT1, MMS22L,
RBBP5, TMEM50B, ANP32A, KIAA2013, SFTPC, VWA3B, GPR19, CUX1, SGTB, ERCC3, GTF2A1, GRSF1, RCC2, MARS2, SPON2, SMC4, PAQR4, MFN2, MCRIP1, SYNE3, SEC61B, CHCHD10, PPP4R1, STARD13, TBC1D32,
DNAJB12, PIAS2, TACC1, FIBP, CCN3, CROT, CDK11B, SMCHD1, LUC7L, PRNP, UBQLN2, STAU2, FAAP24, LYSET, RAD51D, SARS2, C1orf122, ADAD2, SPNS3, ZSCAN10, TLK2, FAM50B, MRPS30, GLRX, POLR2H,
TBC1D17, CRYGN, PLEKHH1, ZBTB35, UNC79, TBK1, COXFA4, SH2D6, PUDP, PSCA, DGAT1, HPS6, TRAPPC2B, CCNO, KLK3, FBRSL1, VPS16, SCGB1D2, CBX5, IER5, LPCAT2, IKZF2, NANOS3, APOL4, TBC1D14,
RPL7A, TMEM40, PPM1A, ADNP2, SIX1, PLSCR1, PLEKHG3, CDRT4, UBAP2, GFAP, CHST1, ALDOC, NLRP12, PIGU, CAB39L, FRA10AC1, VHL, USP2, KLHL28, LYPD1, LPGAT1, LXN, LRRC37B, SIN3B, ADRA2B,
CUL4A, ECT2, SLC2A1, RUFY2, EIF5, BBS4, ZBTB40, TNNI1, NOP53, CCNYL1, CARD19, ST6GALNAC4, ZNF543, QARS1, TMEM259, MISP, ATPSCKMT, ZFAND1, CHMP4A, MIB2, SLC25A40, OSBPL1A, PRELID3A, SLC22A15, LCAT,
SETD5, INTS14, ACTN2, ZNF77, GREB1L, TMEM248, GDPD2, PIERCE2, WDPCP, USP47, PRKCQ, ZFP37, CAPN15, DNAJC22, SHARPIN, KCNJ8, SYT11, PARG, PRRT2, DDHD1, PPME1, CYRIA, PPP1R3D, GSC, OGT,
C19orf25, PLXNA3, GGT1, TMEM132E, DHCR24, PLEKHD1, PMEL, EXOSC4, TBC1D8, KCNK12, SETBP1, PLOD3, ACP5, NCAPH, ANKRD13D, IPO13, TRAJ21, RPP25, CCDC188, SH2B2, LRRC8A, HNRNPU, GATD3B, LYPLA2, KCNB2,
YAP1, CACNA2D2, DES, PPM1F, CCN1, QNG1, GEMIN7, DNASE1L1, TIMP1, PBX3, TPPP3, CYP2E1, LYN, ELK3, RNMT, SLC18A2, SACK1A, BMPR1A, NCLN, TCAIM, CD79B, LRRC17, CNR2, VPS72, TP53TG5,
CHIC2, CEMIP2, ATF5, PABIR3, KLHDC1, ZBTB10, POLR2E, ESM1, LHFPL7, NR2E1, DZIP3, SEMA3D, GOLIM4, C18orf21, GRM8, EEIG2, ACY1, MED6, SARNP, ZNF865, C1QL4, GPR137C, EIF4A3, RRP12, THBS3,
WIPI2, ARMH1, LIMK2, ABCD1, PRB2, RAB43, RAI2, CRISPLD1, FNDC10, JPH2, IGHMBP2, PRPF40B, TRMT6, ALX4, METTL27, NRCAM, MICU3, PPP1R16A, UNC13B, STAB1, TCP11L2, PLPBP, SLC16A5, ARHGAP22, CADM4,
UGCG, PRKCG, RPS3, IQCH, MBD2, ANXA9, PDE4B, TMTC2, ZNF181, AMH, CDK19, GTPBP6, FSCN1, GDE1, UPK1A, RUFY4, TARBP2, VPS25, PRDM10, SMIM10L1, FEV, NBN, LMLN, COG6, EVC,
ZNF707, DGKE, MAP1A, MYL10, MTMR1, NME3, ST6GALNAC6, RECQL4, NEUROG1, VEZT, ZNF860, SEMA4A, CKAP4, TRIM24, CLPTM1L, CST9, KCTD17, TLE4, ELP6, PTF1A, MTIF2, COL6A3, PWWP2A, GTPBP10, RTL8A,
POLR3GL, PGBD2, ZNF597, ASNS, TRIM26, SMNDC1, ARMH4, METTL18, AZI2, APOM, DMAC2, FOCAD, SELENOH, CYP4B1, HPSE, PPP2R3A, PM20D2, BCL2L11, CDC42EP3, NPAS1, BMP3, FBXW7, USP46, KLC2, PDE4DIP,
BICD2, PPOX, PGLS, SHD, MBP, XPO7, BBLN, CHMP2A, MRI1, CHPT1, AMDHD1, WWP2, GPR137, FIBCD1, MIEF1, FRMPD2, COL18A1, USP48, ATP6V0A4, ACTR3, FKBP8, C6orf132, EXOC4, HLA-DMA, ZNF628,
SLC25A4, BTBD3, IQCN, SPATA13, GPAT4, WDR77, HNRNPA3, ZFYVE9, ZSCAN29, LGALS4, PPIP5K2, PLPP1, DCP1B, CELF3, REV1, ANP32E, CRISPLD2, TMEM106B, UBQLN1, SUMO2, PLCG2, FDX1, SDF2, TSPAN7, FNDC1,
OSBPL2, PRAC2, PAMR1, HIKESHI, PIGM, MYH11, MRPL18, TMEM128, CCDC148, AP4B1, YEATS2, GMFB, JARID2, GNG11, SLITRK3, ADGRF4, CEP19, INCA1, VPS29, GATC, EOLA1, RAB27A, OSBP2, KCNJ3, RFPL2,
CSF2RB, LRRC4B, RPP25L, ZNF764, FES, CTSA, GRIN2A, PRIM2, TCF23, SDC1, TRPM3, KLHDC4, SLC66A2, COX4I2, CREB3L4, THAP6, C4orf51, CNOT10, DRC9, NDUFA7, ODF4, PMPCB, OPLAH, ZNF169, MRPS17,
SEPTIN1, MKNK1, WSCD2, LARP1, SEMA4D, SLC38A4, DNAJC17, TLCD4, TPM4, CDHR5, ISM2, CPPED1, ALDH3A2, ATP6V0E2, NES, KCNH2, CUL9, CPA1, SV2B, ACTA2, VWCE, TUBB2B, FYCO1, PARP3, CDV3,
FAM193B, SLC16A11, ITGAM, TNS1, EAPP, C1orf94, SRPK2, EMP3, GXYLT1, BLTP1, KRAS, PLEKHN1, ZNF337, TRIM69, ECPAS, DYNC1H1, REV3L, TLN2, ARHGAP20, STX6, MMP11, CMTM3, SH2B1, ADTRP, SLC25A39,
CLASRP, ZRSR2, NT5E, GNPTG, ZNF507, SS18L1, DYNLT3, FLT1, PSMC1, H2BC12, ILK, ANKRD36C, MXRA8, MRPS23, IRGC, TMEM187, KANSL1L, NPLOC4, VENTX, SYCP2L, CNTNAP1, CRYBG3, DUS2, FFAR1, MTNAP1,
SDC3, RPL39L, SPATA24, COPS6, CLPX, UBA6, CD300LG, GCNT4, ZNF280D, MZT2A, LRFN2, LMAN1, ABHD18, ZNF888, ARL6IP6, PICK1, RASL11A, TIMM29, PRKCSH, CCDC90B, ABHD13, BAX, FHIP2A, CDK5RAP2, ATP13A2,
PRELID1, KLC4, FBXL5, FLVCR2, EID1, AQP5, MRPL11, SDHAF4, ERV3-1, SLC7A7, ARHGEF28, DOCK9, KLHL24, YIF1A, SLC9B1, HMCN2, DNAJC6, CMIP, STEAP1, FKTN, DLK2, RRAGB, UPK3B, AZGP1, CYSTM1,
EBLN1, ASB6, C12orf43, FAM89B, PROKR1, RHPN2, NKX2-8, LTN1, PAPOLG, DENND2C, GNAS, LGI4, ITLN2, MRPL52, GCA, SEPTIN8, CCDC63, ATF3, PHLDA1, CRTAM, SLC25A17, LOC730098, CA4, PRDM11, BHLHE40,
FGR, HERPUD2, PHAF1, TLCD3A, TNFRSF10D, UBIAD1, RPS27, AP1S2, TUBGCP3, PURB, MYH14, NUP43, PARS2, RYK, TGFB3, SON, RGCC, PDZK1, CENPF, MTM1, MYBPHL, TRIM15, DBT, PYCR2, IGFBP6,
ACSM5, PAAT, HSDL1, GRAMD1B, NOLC1, NUMB, PDGFA, PLEKHA5, TPCN2, TRIM31, C19orf47, CTHRC1, FGF21, AHSA1, AMZ1, EIF1, RPL27A, ACVR2A, TTC23, ARPIN, PSTPIP1, PLBD2, ZNRF3, RALBP1, RNF150,
ANKMY1, LMTK3, SLC35B4, RND3, TIMM23B, BROX, PDCD11, ALDH6A1, AP5M1, C1QTNF1, EPHB3, EDN2, GH2, RABL3, SYT5, TAMALIN, SPACA4, SBNO1, TNIP2, NIBAN1, CYB5B, KIT, HEXA, TTC22, GALP,
MRPL21, TUBB6, KLHDC10, GCNT1, MED7, HOXD1, C17orf67, EIF4EBP2, AFAP1L1, OSGEPL1, AGTR1, PSMD3, PARD6A, SMYD3, ZNF467, PSIP1, HTR4, SPCS2, GAP43, CHURC1-FNTB, RNF170, COL9A2, TRIOBP, TRIM5, HNRNPUL2-BSCL2,
CACTIN, STARD4, IL12A, RPL7, LOC102723971, JPT2, POLD1, PAPLN, TCF4, TTC9, EFNA2, RTCA, IGDCC3, CRYBG2, MPV17, CEP192, ZNF7, CES1, SIX3, PIP5K1C, TMEM35B, ARPC5L, GNG3, RFX1, TTF2,
CLPS, ARHGAP23, ODR4, MAP6, DBN1, ITPRIP, CXCR4, ZFP2, E2F4, COQ8B, FKBP14, NR1D1, THAP3, KMT5C, KCNIP4, CCDC62, CAMKK1, FOXP1, LSM14A, WNK3, FHL2, SPEN, HSPA12A, PTGIS, SENP6,
PLPP5, FABP3, HES2, TNFRSF12A, SP3, PDE4D, ARMCX5, PHOSPHO2, LPIN1, APBB2, POMK, POLR3B, TTC1, IFFO1, BLOC1S4, HHEX, DIPK1A, WDR26, LRRC34, RABGGTA, NCMAP, ZMYM3, CARNMT1, ZNF701, SH3PXD2A,
RIN1, HSBP1L1, CCNT1, DECR1, SLC39A9, BAG4, GTF2F1, ADSS2, CD63, DYNC1LI1, CHD1L, SLC47A1, KCNMB4, ALKBH7, ACOT8, LRCH3, NOP58, FAM149B1, MAPRE3, IL11RA, NDUFS2, PCYT1A, MROH7, KNDC1, TRBV7-1,
CEP170, TAC3, NUP214, ERAL1, STAC2, TMEM161B, CIRBP, SELENBP1, CRIP3, NEU2, PTCH2, MAX, MOB3C, CSNK1G3, MDP1, CFAP54, ZMAT1, PRDX1, USP40, NRBP1, OXGR1, GABRQ, KRTAP5-2, ALG13, PXN,
NFS1, AK5, AP4S1, GTF3A, WBP1, SMARCAL1, GRIPAP1, BSN, SOHLH1, ERI2, NR2C1, OSBPL3, ZNF227, MAPKAPK3, NCAM1, ANKRD24, NDUFA2, RGL3, RSPH9, GJB3, STRADA, ZBED5, RNF25, CIAO1, SEC61A2,
ATP2A2, PINK1, GNB3, MEX3B, SHMT2, ZNF324B, ADCY6, NPC2, FAT1, STK38, TCP10L, ATP1A2, TP53, CBX2, E2F5, UBE2L3, RUSF1, LIAT1, PAK5, PDPR, SLC35F2, MRPL54, ZFP64, USP25, UNK,
NIN, DPY19L1, KRTAP5-3, SOCS2, GTF3C5, UBL3, TNK1, LIN7C, KDM4B, SLC39A3, RET, MRE11, USP24, ADAMTS2, FBL, KIFAP3, APOC2, APOBEC3B, TTL, ATF2, TRIM4, PFN4, ETF1, RPS20, GDPD5,
EMX1, ATP1B3, TIMM10B, SETD9, QRFPR, YAE1, TRMT2B, MCM9, KIF5A, EEF1A1, SAMD10, COMTD1, WDR46, CCNJL, BLVRA, MSI2, GAL3ST2, MAL2, DHX8, SEMA6B, EPN3, CCDC146, DNALI1, SNAP23, INHBB,
PCDH1, RASGEF1C, RALB, ARHGAP32, TTBK2, NRN1L, SF3B5, CTDSPL, NRGN, COX7B, KRTAP10-1, PDIA3, ZNF577, BLMH, USP19, SH3RF3, FAM184B, PHACTR2, SP6, ZCCHC24, ZNF140, ARHGAP9, TRAF4, MXRA7, GGACT,
PTPRU, BHLHE23, RPH3AL, MTMR3, MRPS24, TRPM4, MDN1, SLC66A1, ABCB8, UHRF1, MDC1, ZNF175, TRMT61B, VGF, SHKBP1, TSPAN15, RNF141, ITM2B, KCNH3, SSBP3, ZNF215, STX10, TNIK, ACADL, ALKBH3,
CACNG5, CYP7B1, ZNF641, KIF5C, TYW1B, METTL4, ZNF302, CAMK1, ZFP36, METAP1, FAM220A, EZR, TRDMT1, QTMAN, DBP, ITIH4, ERC1, ST8SIA6, ANO3, GLYCTK, FTCD, METTL22, TIMM44, KLK9, SLC35F3,
VAMP8, GRB10, TCF3, GADL1, CHD4, RASL10A, SF3B3, SMG9, RGS5, COMMD6, NFIB, HSP90B1, ESCO2, LYPD6B, TAF13, MAP7D3, HSPA8, POLDIP3, RIC8A, ADORA1, POLR2B, ZCRB1, EMC7, CGRRF1, CLPSL2,
DMAC2L, NGRN, MFAP3L, GAPDHS, ZDHHC1, FAM135A, BCL6, PPP1R14C, GALNT2, NOTCH2, PPFIA4, PIGB, SSX2IP, SLC4A1, MANEAL, CUEDC2, ZNF470, ZNF846, TMEM150C, SEPTIN4, OLFML2A, ARIH1, SREBF2, PPA1, PVALEF,
GTF2E2, PADI1, CDKL4, DDX11, MED16, PDHA1, TCTA, ABCC10, LIX1, LSM12, YARS1, MYH7B, AMBN, TCEANC, TCF20, UGGT2, RNASET2, WDR43, CATSPER4, MED4, LRRK1, RPL32, SMARCD1, ASL, DNAJC18,
RASGRF1, TMEM134, DENND6A, HMGB2, EID2, ZKSCAN2, FGF13, ZGLP1, CCDC178, RASA2, GRIN2D, TIE1, DMRT3, ITGAV, ETV3, STK17A, ZBTB38, GFUS, KLHL17, KAZALD1, ZNF473, SLC35B3, DNTTIP2, TIMM8A, ACTG1,
SEMA3A, TNFRSF19, RAB11FIP4, GNAO1, SIAE, NSMF, KPNB1, BTD, PRDX2, SMYD5, NT5DC1, ZFAT, FXYD7, ZNF580, CEP112, TRIM7, LNPK, KCNK7, PPP6R3, NBDY, CHRNA2, NECAB3, DNAJB14, IGF2, GSTM3,
SPATS2L, NTMT1, DUSP8, OSGEP, MTCH1, MYL12A, PRKRA, CCN6, MAPK14, TTC21B, BPIFC, BEGAIN, FBXO45, SLC10A4, RPL36, TBXAS1, ARHGAP28, FUNDC2, CD53, FIS1, DBX2, MIGA1, TMEM267, TWSG1, KAT2A,
ACSS2, GADD45A, SOX13, ARHGEF2, SUV39H2, SLC35F5, CLDN4, ENAH, GPR161, ELN, LMBR1, LCN8, THY1, EFCC1, AHRR, NKX1-2, CYTH3, SEPSECS, ENPP5, GAB1, WDR25, ZFP91, LOXHD1, FBXO6, SLC25A15,
MAPK4, TATDN2, HERC6, KCNC4, PIK3CB, MTFP1, C19orf12, RABGAP1L, TEX2, VAC14, SIM1, SNRPA1, ATP8B3, ITGB4, IL17RB, STIP1, ZNF514, ADM5, RAD18, TBCEL, PCDHB16, REPIN1, ACKR3, SPMIP6, MTSS2,
GMNC, ZNF841, GPX6, ODF2, PKNOX1, TRIAP1, FLNA, BRAP, TPST2, IQGAP1, MYBPC2, SHOC2, GPR137B, CHAF1A, YJU2, VBP1, BTBD1, BDKRB2, MAF1, FBXW2, PELP1, GRB14, PTAR1, XYLB, NOS2,
DNAI3, DSTN, CIMIP2B, CDC23, TMA16, KYAT1, MSL3, EVL, FCMR, RNF135, NAALAD2, ZNF582, ERP29, SLC24A3, PCSK6, ZNF765, TXN2, CUL4B, NEFH, COX15, UQCC1, LTBP2, CORO2A, ZDBF2, VSIG10,
PARP9, UBE2V2, UBE2E1, LRRC27, POU5F1, RGS16, ENC1, OBSCN-AS1, MGAT1, AFG2A, USP45, NPB, UBXN11, BMP6, USP36, CHMP2B, DCAF4, EMC1, LITAF, NOL9, PDGFB, SMIM36, AP3S2, RAB39B, NLGN2,
RBM39, DOK4, MOSPD2, FOXD1, REST, ANO6, GET4, ETFRF1, SRCIN1, CHID1, FGFR1, ZC3H3, DSC3, CLBA1, RILPL2, MAP2K3, C1QL3, DPM2, LCLAT1, C17orf58, NKRF, METTL21A, IPMK, ZNF433, HSD17B1,
SERPINB8, SGSM1, CDO1, FAM162A, RAD23B, IRAK1, LSS, NELFB, CD274, CCDC42, ARRDC1, POLG, DNAH14, ARL8B, ICAM3, YIPF2, NPTXR, MAGT1, PDE7B, KDM1B, LAPTM4B, SMIM30, ZNF436, WNT5B, C11orf68,
SPN, GLTP, TMEM131, IL5RA, UBA52, FCN3, NUDT4, ZKSCAN8, ZNF775, UCHL5, SIPA1L1, MTOR, DPP7, FAM199X, ZNF555, AFAP1, SLC19A1, NUDT12, DIS3, EBF2, DNAAF19, RRAGD, USP38, UBE2H, MAP1B,
MCTP1, MCL1, CLASP1, TGFBR1, FLRT3, SORBS3, C19orf81, YRDC, EPHX3, GLYAT, KRT18, PHKA1, TRUB2, TLX1, UBN2, MRPS5, TIMCC, TMEM177, CHRD, PNPLA3, FAM53B, KIF2C, RPS19BP1, RFWD3, EIF4G2,
P2RY2, PTPN21, MICOS13, DLGAP4, UBALD1, GSTM2, OPN3, ZFAND3, GAS2, ZMYND8, KCNK5, SLC25A3, WDR74, L3MBTL3, MN1, PRR35, PITPNM2, BRK1, PPWD1, SHISA4, ADAM11, RHOA, DCTN1, ABCC8, YDJC,
CENPH, ATP5PD, TMED10, FBXO38, DAO, NTS, GCLM, FOXC2, MITF, RPL36AL, TP53INP1, ANG, PGRMC1, ASB8, PARVG, ZNF276, RPS6KA5, DIP2B, BRI3, PSMB5, INTS8, ZNF254, CLDN9, RRM1, SCNN1B,
SMS, PDE1B, CMKLR1, GUSB, IPO11, TSC1, CDKN2A, MYLK3, B4GALT6, EED, ECD, TRIM67, SESN3, SPRY2, MAPK8IP3, ZNF75A, NRDE2, SYT4, IFT27, MYEOV, MAST3, CRACD, MYO3A, VSX1, CXCL12,
DCTN6, STAP2, S100A11, SEPHS1, HOXD8, MCMBP, ADK, FHL3, PSMB7, RBPMS, XTBD1, OLIG2, FAM171A2, C11orf24, INPP5B, NPAS3, SMIM32, ADRA2C, PXK, ATP6V1B1, MCM7, AHCYL1, SPIN2B, NEURL1, B3GALNT2,
KIZ, MYPOP, GPX1, CIB2, DKKL1, BRIP1, FCHSD1, LUC7L2, PHETA2, KDM4D, HCRTR2, SCO1, TTC17, UQCC5, CORO1C, TMEM258, FBXO11, TMPRSS3, TMEM52B, DIPK2A, ITGB2, ZNF696, NEMP2, DNAJC25-GNG10, NVL,
PSMG3, PTP4A3, CEP295, ZNF296, ALDH1L2, MRPS18A, KRT75, REM2, PTDSS1, FUCA1, LUC7L3, FANCD2OS, ZMYND10, AHCTF1, B4GALNT4, NKX2-5, ELL, ERCC5, C2orf68, NUP85, EEFSEC, CIB1, SOX7, FUZ, C1orf35,
ARL4A, PHB2, ZSWIM5, CFAP20DC, UTP6, LRRC75B, RFX2, ACAT2, FGGY, DHX16, OTOG, AURKB, SERPINH1, GTPBP2, ZNF512, ZFYVE1, PLK1, CYP4X1, METTL17, ANXA6, SHISA2, TPD52, CAPG, MFSD6, NYNRIN,
SLC35C1, TUSC1, FAM168B, SLC1A6, PERP, ATP5F1A, CYP51A1, RBL2, SPAG5, CDC42, CEL, URB1, CHML, RIF1, SDCCAG8, LMTK1, ARL6IP4, PRR7, RAB22A, ZNF823, TLCD5, RTF1, SSC5D, TMEM238L, SLC38A9,
RGS9BP, ATG13, LIN7A, HYAL3, KLK6, ELOVL1, OTUB2, HES4, KRT1, PREB, GPR55, SLC17A7, RTEL1, USP22, FGFBP3, AJUBA, VWA1, SPINDOC, CRTAC1, PPP2R1B, GPRIN3, ITGA2, ACKR2, HDAC6, RIOK3,
BAP1, GDPD1, TSTD1, RFK, CCNL2, DARS1, SRGAP1, SPRYD4, LINC02961, ESYT2, GARRE1, LRFN3, TBL1X, ARHGEF9, IL6ST, MLXIP, GIGYF1, TZMP1, RPL18, RNF10, MRPS14, ZNF318, GTF2IRD1, TNFRSF21, ZAR1L,
BSND, WDR7, ASB3, CACNA2D3, NOC3L, LRRC2, SH2D4A, SLIT1, KAT5, NOPCHAP1, COL6A1, HARS2, SLC35E1, HEBP1, SLC30A5, RIPOR1, PIDD1, SEC22C, NEDD8-MDP1, C5AR1, KCNS3, BSG, HGFAC, PHACTR4, FANCI,
GCSH, ENKUR, EPB41L3, OSBPL10, GNPTAB, REEP4, MGLL, AXDND1, CNRIP1, KCNN4, PTRH2, SENP8, NPEPPS, MRPL38, TAB2, MGA, IGLV1-51, BABAM1, ZNF689, ZSCAN9, CHMP3, TCEA2, WWOX, TOP3A, CD8A,
PATL1, APOO, KCNJ4, MPC2, CYB561, OLFML3, CACNA1D, STARD9, PPDPF, MCC, SLC22A31, APC2, PLXND1, SGPP1, ZMYM4, DNAL1, NAE1, NTRK1, TRAF3IP2, R3HCC1L, AKAP8L, KIF3A, CDC25C, RENBP, MICAL1,
RNF113A, DUS3L, SNRPA, EN2, CORIN, MAPK13, PCBP4, PDCD6, PSMB9, FADD, CRB2, TSTD2, KCNK2, PTP4A2, THADA, GLIPR2, MROH8, ANO4, HDAC10, MROH1, LRRC7, FBXO9, HAAO, RERG, SIM2,
ZNF20, VPS9D1, UBE2G1, CHST4, RAP2A, FAM86B1, RPTOR, NT5C, FXN, LMX1A, DPH1, LRP3, C8orf34, RIBC2, DCAF13, PARP6, LY6K, FOSL2, TSPAN10, ZNF511, TRPT1, RNF152, HOOK1, NAPG, LRRC4,
VPS13D, IGLV1-36, DDX25, PLD3, ACTR3C, TRNT1, ANKRD29, PRTG, ATCAY, AKT3, CRHR2, IQSEC2, WDCP, SRMS, SLC4A8, CNN2, CNTLN, C17orf100, TRIP6, FAM86C1P, GAB4, PRKRIP1, NSUN2, DNM2, KCNK6,
SUPT7L, LRFN1, CPAMD8, PIKFYVE, MAP3K20, PSD3, KMT2E, SUMO3, YWHAE, PELI3, ACOXL, HLA-DPB1, SOX18, MTPN, CDK14, ERCC1, UNKL, SUMF1, ECM1, IRF9, INTS11, PRR29, NAPA, PIGR, KRT3,
TRMT10B, TRAPPC10, SAMD4A, ZNF717, MED25, ADGRG6, KRTAP5-8, ARMCX2, CSNK2B, MTHFD2L, GSK3A, C19orf48P, CRAT, GNG10, WFIKKN1, AGBL1, UNCX, TM9SF2, NUP37, SLC2A4, RPS21, VRTN, FBXO5, LLGL1, GPT2,
PHC1, AKR1A1, ATP6AP2, ENG, RAD1, EXOC3, COPA, C9orf78, SQOR, SRP14, LHX8, ABCB4, TMC4, DNAJC9, TNFRSF18, HECW1, SYDE2, KIF1C, LPP, PHF7, FAM184A, PRAP1, TMIE, ZHX1, MBTD1,
TSPYL4, TMEM18, QSOX1, MYO18B, CNGB1, COX6B2, CCDC120, TSC22D2, OTUD5, ETV2, NALF2, DPF1, TBC1D31, SUN2, BCAR1, ATP11C, HRK, TMEM178A, SPATA18, CUL1, OSCAR, SLC16A9, ZNF518B, HRH2, SAMD3,
OCSTAMP, SH3GLB2, CACNA1C, PFKFB3, ISG20L2, MATCAP1, DDT, OFD1, CERK, HTD2, NPPA, OSR1, TRIM62, ADGRA1, SPA17, DHFR, TMUB1, ZCWPW1, NEUROG3, POU5F2, WDR47, TLN1, ROR1, PPP1CB, DPF2,
CFAP276, LRRC52, LRFN4, ZNF18, MICB, SHISA8, RFC2, CMTM4, ITGB6, CD300A, ZNF598, ZNF557, RPS19, CERS4, MCCC2, RNF130, BAALC, RCN2, CGNL1, MPP2, KCND3, NCKAP1, APOBEC3C, SLC29A1, PRR4,
NYAP1, RPL13, DENND4C, PDS5A, C6orf141, PEX11A, CAST, ZNF292, RHBDL3, SLC25A14, USP12, ZFYVE26, CNTFR, OXA1L, SMCO4, CAPN10, H2AC20, MELK, DPYD, COX6B1, OAZ1, LANCL3, SEL1L, PLEKHA6, TARS2,
TRIM29, DCLK1, AKT1, IL15RA, SLC16A1, TSPYL2, C1orf21, ANKRD18B, NACA, ARSI, NCAPD2, MAST4, SNCG, FN3KRP, ST6GALNAC1, FAM204A, TMEM185A, UBE2D1, FBXW5, MOXD1, TMEM130, SPTBN1, CLIC3, ARL13B, PCBP3,
GPAM, CD4, EGLN3, COG4, RALA, SH2D7, FZD3, VWA7, TMEM179, MARCHF6, NUCB1, JHY, EIF5A2, MPPED2, HSPA9, NOL4L, CCDC142, CFL1, DNMT1, TELO2, RBM27, IFRD1, ARHGEF39, DRD4, CBX3,
HNRNPC, MAEA, FBXW4, FAU, FOLR1, CXCL16, CIITA, TTC5, YBX1, GZMM, CDH11, CACFD1, ST3GAL2, MTERF4, HACD3, SPTBN4, SOX21, DAP, B2M, HCK, SREBF1, ITGA9, DDX28, DIDO1, IFT70B,
SCN5A, CHRNA1, BLACE, NUBP2, MECR, SIX5, CCT4, BCL2L12, TMOD2, CFAP96, ILF2, ING4, NIPAL3, SHISAL2B, DGKB, LUZP6, RAB11A, GCM2, GDF3, PPIL6, PLAT, AP3M2, HFE, SMPD3, COX5B
